oblique abdominal muscle
Mus musculus, Alliance of Genome Resources curated wild-type expression

Identifier: EMAPA:35603
Parent terms: is a anterior abdominal wall muscle; is a skeletal muscle
Child terms with annotated genes: external oblique muscle (5); internal oblique muscle (2)
Aspect: anatomical structure

Genes expressed here (1):
- Pitx2 (paired-like homeodomain transcription factor 2): (TS28, knock-in reporter) PMID:17166778

Further genes annotated to more specific terms (5):
- Tpm1 (tropomyosin 1, alpha)
- Plp1 (proteolipid protein (myelin) 1)
- Tpm2 (tropomyosin 2, beta)
- Tmem14c (transmembrane protein 14C)
- Pygm (muscle glycogen phosphorylase)
